nucleotide-excision repair
Danio rerio, Gene Ontology annotations

A DNA repair process in which a small region of the strand surrounding the damage is removed from the DNA helix as an oligonucleotide. The small gap left in the DNA helix is filled in by the sequential action of DNA polymerase and DNA ligase. Nucleotide excision repair recognizes a wide range of substrates, including damage caused by UV irradiation (pyrimidine dimers and 6-4 photoproducts) and chemicals (intrastrand cross-links and bulky adducts).

Identifier: GO:0006289
Synonyms: NER; pyrimidine-dimer repair, DNA damage excision
Parent terms: is a DNA repair
Child terms with annotated genes: transcription-coupled nucleotide-excision repair (4); nucleotide-excision repair, preincision complex assembly (1); nucleotide-excision repair, DNA gap filling (2)
Aspect: biological process
Evidence codes: IBA biological aspect of ancestor; IEA electronic annotation; ISS sequence or structural similarity

Genes annotated directly (8):
- fan1 (FANCD2 and FANCI associated nuclease 1): involved in, ISS
- nthl1 (nth-like DNA glycosylase 1): involved in, IBA; IEA
- ercc5 (ERCC excision repair 5, endonuclease): involved in, IEA; IBA
- xpc (xeroderma pigmentosum, complementation group C): involved in, IEA; IBA
- rpa1 (replication protein A1): involved in, IBA
- fancc (FA complementation group C): involved in, IBA
- gtf2h3 (general transcription factor IIH subunit 3): involved in, IEA; IBA
- ddb2 (damage specific DNA binding protein 2): involved in, ISS

Genes annotated directly: involved in, IEA (5):
- ercc3 (ERCC excision repair 3, TFIIH core complex helicase subunit)
- gtf2h5 (general transcription factor IIH subunit 5)
- ogg1 (8-oxoguanine DNA glycosylase)
- rad23ab (RAD23 homolog A, nucleotide excision repair protein b)
- rad23b (RAD23 homolog B, nucleotide excision repair protein)

Further genes annotated to more specific terms (5):
pole, pold3, ercc6, uvssa, polr2i
